microRNA set: Uhmk1
Species: Mus musculus
Database: miEAA, miRTarBase mature

microRNAs (1):
mmu-miR-425-5p
